negative regulation of cholesterol storage (GO:0010887)
Rattus norvegicus, miEAA, GO Annotations indirect mature

microRNAs (2):
rno-miR-27a-3p, rno-miR-27a-5p
